Organism: Mus musculus
Source: MSigDB 2026.2.Mm, Mammalian Phenotype Ontology

Members (16):
- Spag4 (sperm associated antigen 4)
- Dpy19l2 (dpy-19 like 2)
- Krt19 (keratin 19)
- Rfx2 (regulatory factor X, 2 (influences HLA class II expression))
- Spast (spastin)
- Clip1 (CAP-GLY domain containing linker protein 1)
- Cfap69 (cilia and flagella associated protein 69)
- Agfg1 (ArfGAP with FG repeats 1)
- Cfap65 (cilia and flagella associated protein 65)
- Hook1 (hook microtubule tethering protein 1)
- Ccdc38 (coiled-coil domain containing 38)
- Iqcn (IQ motif containing N)
- Ggnbp2 (gametogenetin binding protein 2)
- Rimbp3 (RIMS binding protein 3)
- Smap2 (small ArfGAP 2)
- Ube2b (ubiquitin-conjugating enzyme E2B)

Set: MP_ECTOPIC_MANCHETTE
abnormal position of the conic array of microtubules that normally invests the posterior nucleus of a spermatid
Exact source: MP:0009377
